cardiac muscle tissue development
Bos taurus, Gene Ontology annotations

The process whose specific outcome is the progression of cardiac muscle over time, from its formation to the mature structure.

Identifier: GO:0048738
Synonyms: heart muscle development
Parent terms: is a striated muscle tissue development; part of heart development
Child terms with annotated genes: cardiac conduction system development (6); atrioventricular node development (2); atrial cardiac muscle tissue development (8); ventricular cardiac muscle tissue development (20); cardiac muscle cell differentiation (28); cardiac muscle tissue morphogenesis (24); cardiac muscle tissue growth (5)
Aspect: biological process
Evidence codes: IBA biological aspect of ancestor; IEA electronic annotation

Genes annotated directly (1):
- BMP7 (bone morphogenetic protein 7): involved in, IEA

Genes annotated directly: involved in, IBA (4):
GATA5 MYL7 SGCD SGCG

Further genes annotated to more specific terms (52):
DIPK2A, CXADR, MYH11, SIK1, ZFPM2, ACTN2, MESP1, SMAD7, ALPK3, BMP10, BMP4, EDNRA, PRICKLE1, MYLK2, FOXH1, S1PR1, MAML1, PROX1, DSP, TGFB1, ADPRHL1, MEF2C, ASB2, IRX3, TCAP,
CBY1, PDGFRB, LRRC10, MED1, TGFB2, ENG, A0A3Q1NI96, ANKRD1, NKX2-6, FKBP1A, NOG, NOTCH1, SHOX2, TBX20, MYOCD, KDM6B, HAND1, POU4F1, GATA6, ALPK2, GREM1, MYL2, CSRP3, TNNI3, MYH7,
NEBL, LRP2
